# Weaver syndrome

Organism: Rattus norvegicus
Source: Rat Genome Database disease ontology annotations
Evidence codes: ISO sequence orthology; ISS sequence or structural similarity

A syndrome that is characterized by prenatal and postnatal overgrowth, accelerated osseous maturation, characteristic craniofacial appearance, and developmental delay and has material basis in heterozygous mutation in the EZH2 gene on chromosome 7q36.

Genes annotated directly (2):
- Ezh2 (enhancer of zeste 2 polycomb repressive complex 2 subunit): ISO from CTD; ISO from OMIM; ISO from ClinVar PMID:17576681; 1 more
- Nsd1 (nuclear receptor binding SET domain protein 1): ISO from CTD PMID:12807965

Identifier: DOID:14731
Synonyms: camptodactyly-overgrowth-unusual facies syndrome; EZH2-RELATED DISORDER; Weaver-like syndrome; Weaver-Smith syndrome; Weaver-Williams syndrome; WSS
Parent terms: is a congenital hypothyroidism; is a autosomal dominant disease; is a Congenital Hand Deformities; is a Multiple Abnormalities; is a Craniofacial Abnormalities
